Organism: Candida tropicalis MYA-3404
Source: Gene Ontology annotations
Aspect: molecular function
Evidence codes: IEA electronic annotation

Genes annotated directly (1):
- CTRG_00273: enables, IEA

GO term: ureidoglycolate hydrolase activity
Catalysis of the reaction: (S)-ureidoglycolate + H2O + 2 H+ = CO2 + glyoxylate + 2 NH4.
Identifier: GO:0004848
Synonyms: ureidoglycolate amidohydrolase activity
Parent terms: is a hydrolase activity, acting on carbon-nitrogen (but not peptide) bonds, in linear amides
